Compound: iproniazid
Species: Homo sapiens
Database: DSigDB
Evidence: text mining of abstracts

Genes named with it (2):
- MAOA (monoamine oxidase A): PMID 24856304, 24793878, 21684743, 20659799, 20401651, 24265870
- MAOB (monoamine oxidase B): PMID 24856304, 24856304, 22137786, 22137786, 23065686, 23065686
